Organism: Mus musculus
Source: DIANA-TarBase v9

Targets supported by HITS-CLIP (1):
- Tes (testin LIM domain protein)

microRNA: mmu-miR-12188-3p
